Organism: Homo sapiens
Source: Harmonizome

cone cell pedicle: SLC32A1
  A specialized axon terminus which is produced by retinal cone cells. Pedicles are large, conical, flat end-feet (8-10 micrometers diameter) of the retinal cone axon that lie more or less side by side on the same plane at the outer edge of the outer plexiform layer (OPL). (Gene Ontology, GO_0044316)
macropinocytic cup: SNX5
  A cell projection that forms at the site of macropinocytosis, a form of endocytosis that results in the uptake of relatively large amounts of extracellular fluid. The macropinocytic cup membrane selectively excludes certain proteins, such as H36 or PM4C4 in Dictyostelium, and the underlying cytoskeleton is enriched in F-actin and coronin. (Gene Ontology, GO_0070685)
mitochondrial degradosome: PNPT1, SUPV3L1
  A mitochondrial protein complex with 3' to 5' exoribonuclease activity that participates in intron-independent turnover and processing of mitochondrial transcripts. In humans, the mitochondrial degradosome is a pentameric complex, and in yeast it exists as a heterodimer. (Gene Ontology, GO_0045025)
extrinsic component of autophagic vacuole membrane: ULK1, WDFY3
  The component of the autophagic vacuole membrane consisting of gene products and protein complexes that are loosely bound to one of its surfaces, but not integrated into the hydrophobic region. (Gene Ontology, GO_0097635)
secondary lysosome: ADAM8, CRHBP, NCF1, NCF2, NCF4
  Vacuole formed by the fusion of a lysosome with an organelle (autosome) or with a primary phagosome. (Gene Ontology, GO_0005767)
virion part: ERV3-1, ERVFRD-1, ERVMER34-1, ERVW-1, NCR3LG1
  Any constituent part of a virion, a complete fully infectious extracellular virus particle. (Gene Ontology, GO_0044423)
spanning component of plasma membrane: BMPR2
  The component of the plasma membrane consisting of gene products and protein complexes that have some part that spans both leaflets of the membrane. (Gene Ontology, GO_0044214)
nuclear lumen: MLIP, NARF, SYNE2
  The volume enclosed by the nuclear inner membrane. (Gene Ontology, GO_0031981)
tertiary granule: ADAM8, STX7, STXBP2, STXBP3
  A secretory granule that contains cathepsin and gelatinase and is readily exocytosed upon cell activation; found primarily in mature neutrophil cells. (Gene Ontology, GO_0070820)
condensin complex: NCAPD2, NCAPD3, NCAPG, NCAPH, SMC2, SMC4
  A multisubunit protein complex that plays a central role in chromosome condensation. (Gene Ontology, GO_0000796)
synaptic cleft: CDH8, GRIN1, PRSS12
  The narrow gap that separates the presynaptic and postsynaptic membranes, into which neurotransmitter is released. (Gene Ontology, GO_0043083)
lateral loop: CDH1, DLG1, PALS1, SIRT2, STX4
  Non-compact myelin located adjacent to the nodes of Ranvier in a myelin segment. These non-compact regions include cytoplasm from the cell responsible for synthesizing the myelin. Lateral loops are found in the paranodal region adjacent to the nodes of Ranvier, while Schmidt-Lantermann clefts are analogous structures found within the compact myelin internode. (Gene Ontology, GO_0043219)
commitment complex: SNRPC
  A spliceosomal complex that is formed by association of the U1 snRNP with the 5' splice site of an unspliced intron in an RNA transcript. (Gene Ontology, GO_0000243)
ubc13-mms2 complex: UBE2N, UBE2V2
  A heterodimeric ubiquitin conjugating enzyme complex that catalyzes assembly of K63-linked polyubiquitin chains, which act as a signal to promote error-free DNA postreplication repair; in Saccharomyces the complex comprises Ubc13p and Mms2p. (Gene Ontology, GO_0031372)
srebp-scap-insig complex: INSIG1, INSIG2, SREBF2
  A protein complex formed by the association of sterol regulatory element binding protein (SREBP), SREBP-cleavage-activating protein (SCAP), and an Insig protein (Insig-1 or Insig-2) in the ER membrane. (Gene Ontology, GO_0032937)
sec61 translocon complex: ARL6IP1, SSR3, SSR4
  A translocon complex that contains a core heterotrimer of conserved alpha, beta and gamma subunits, and may contain additional proteins (translocon-associated proteins or TRAPs); in budding yeast the core proteins are Sec61p, Sbh1p, and Sss1p. The Sec61 translocon complex functions in cotranslational and posttranslational translocation events. (Gene Ontology, GO_0005784)
clathrin coat of coated pit: CLTA, CLTB, CLTC, CLTCL1, DAB2, PICALM
  The coat found on coated pits and the coated vesicles derived from coated pits; comprises clathrin and the AP-2 adaptor complex. (Gene Ontology, GO_0030132)
radial spoke: RSPH4A
  Protein complex that links the outer microtubule doublet of the ciliary or flagellum axoneme with the sheath that surrounds the central pair of microtubules. Composed of a stalk that attaches to each doublet microtubule and a globular structure (spoke head) that projects toward the central pair of microtubules. (Gene Ontology, GO_0001534)
interleukin-12 receptor complex: IL12RB1
  A protein complex that binds interleukin-12; comprises a beta1 and a beta2 subunit. (Gene Ontology, GO_0042022)
nuclear aryl hydrocarbon receptor complex: AHR, AHRR
  An aryl hydrocarbon receptor (AhR) complex found in the nucleus; ; consists of ligand-bound AhR and the aryl hydrocarbon receptor nuclear translocator (ARNT). (Gene Ontology, GO_0034753)
lewy body: GPX1, PRKN, PINK1
  Cytoplasmic, spherical inclusion commonly found in damaged neurons, and composed of abnormally phosphorylated, neurofilament proteins aggregated with ubiquitin and alpha-synuclein. (Gene Ontology, GO_0097413)
ragulator complex: LAMTOR1, LAMTOR2, LAMTOR3, LAMTOR4, LAMTOR5, SLC38A9
  A protein complex that contains MAPKSP1 (MP1, Map2k1ip1), ROBLD3 (p14, Mapbpip), and C11orf59 (p18). The complex is anchored to lipid rafts in late endosome membranes via C11orf59, recruits mTORC1 to lysosomal membranes in amino acid signaling to mTORC1, and is also involved in ERK/MAPK signaling. (Gene Ontology, GO_0071986)
perivitelline space: OVGP1
  The space between the membrane of an oocyte and a surrounding membranous structure (zona pellucida or perivitelline membrane). (Gene Ontology, GO_0098595)
mhc class i peptide loading complex: CALR, TAPBP
  A large, multisubunit complex which consists of the MHC class I-beta 2 microglobulin dimer, the transporter associated with antigen presentation (TAP), tapasin (an MHC-encoded membrane protein), the chaperone calreticulin and the thiol oxidoreductase ERp57. Functions in the assembly of peptides with newly synthesized MHC class I molecules. (Gene Ontology, GO_0042824)
pseudopodium membrane: RAB25
  The portion of the plasma membrane surrounding a pseudopodium. (Gene Ontology, GO_0031260)
secretory dimeric iga immunoglobulin complex: JCHAIN
  A dimeric form of secretory IgA immunoglobulin complex. (Gene Ontology, GO_0071752)
microtubule minus-end: CAMSAP2, CAMSAP3, SVIL
  The end of a microtubule that does not preferentially grow (polymerize). (Gene Ontology, GO_0036449)
dendritic spine neck: ATP1A3, SRI
  Part of the dendritic spine that connects the dendritic shaft to the head of the dendritic spine. (Gene Ontology, GO_0044326)
rb-e2f complex: CEBPA, E2F1, PRMT2, RB1
  A multiprotein complex containing a heterodimeric E2F transcription factor and a Retinoblastoma (Rb) family member. This complex is capable of repressing transcription of E2F-regulated genes in order to regulate cell cycle progression. (Gene Ontology, GO_0035189)
terminal cisterna lumen: CASQ1
  The region between the inner and outer lipid bilayers of the terminal cisterna envelope. This space is enriched in calsequestrin. (Gene Ontology, GO_0014804)

Collection: GO Cellular Component Annotations 2015
